GO term: myotube cell development
Species: Bos taurus
Database: Gene Ontology annotations
Description: The process aimed at the progression of a myotube cell over time, from initial commitment of the cell to a specific fate, to the fully functional differentiated cell. Myotubes are multinucleated cells that are formed when proliferating myoblasts exit the cell cycle, differentiate and fuse.
Identifier: GO:0014904
Parent terms: is a striated muscle cell development; part of myotube differentiation
Child terms with annotated genes: myotube cell development involved in skeletal muscle regeneration (1); skeletal muscle fiber development (10)
Aspect: biological process
Evidence codes: IEA electronic annotation

Genes annotated directly (1):
- IGF1 (insulin like growth factor 1): involved in, IEA

Further genes annotated to more specific terms (11):
RYR1, CAV2, ACTA1, COL6A1, ACTN1, TMEM182, PPP3CB, CNTNAP1, ACTA2, PPP3CA, KLHL40
